# abnormal vacuolar morphology during vegetative growth

Organism: Schizosaccharomyces pombe
Source: PomBase single-locus phenotype annotations

A physical cellular phenotype observed in the vegetative growth phase of the life cycle in which the size, shape, or structure of the fungal-type vacuole is abnormal.

Genes whose perturbation gives this phenotype (1):
- bsd1 (heavy metal ion homeostasis protein): bsd1delta (deletion, cell growth assay) PMID:39601909

Further genes annotated to more specific terms (24):
- pik3 (phosphatidylinositol 3-kinase Pik3)
- nrf1 (vacuolar transporter chaperone (VTC) complex, GTPase regulator subunit Nrf1)
- ptc4 (mitochondrial serine/threonine protein phosphatase PP2C catalytic subunit Ptc4)
- ryh1 (Rab family GTPase Ryh1)
- fab1 (1-phosphatidylinositol-3-phosphate 5-kinase Fab1)
- ypt4 (GTPase Ypt4)
- vps15 (serine/threonine protein kinase Vps15)
- atg6 (beclin family protein)
- ric1 (Rab-specific(Ryh1/Ypt6) Ric1-Rgp1 guanyl-nucleotide exchange factor subunit Ric1/Sat4)
- gad8 (serine/threonine protein kinase (AGC family) Gad8)
- ppk32 (serine/threonine protein kinase Ppk32)
- lvs1 (beige protein 1)
- ptn1 (phosphatidylinositol-3,4,5-trisphosphate3-phosphatase Ptn1)
- hfl1 (transporter Hfl1)
- avt3 (vacuolar amino acid transmembrane transporter Avt3)
- vps38 (phophatidylinositol 3-kinase complex subunit Vps38)
- vps1 (dynamin family protein Vps1)
- erg4 (C-24(28) sterol reductase Erg4)
- erg2 (C-8 sterol isomerase Erg2)
- apm1 (AP-1 complex subunit mu)
- atg8 (autophagy-associated protein Atg8)
- wat1 (TOR complex subunit Wat1)
- tor1 (TORC2 serine/threonine protein kinase Tor1)
- rgp1 (protein sat1)

Identifier: FYPO:0000368
Synonyms: abnormal vacuole morphology during vegetative growth
Parent terms: is a abnormal vacuolar morphology; is a abnormal cellular physical quality phenotype during vegetative growth
Child terms with annotated genes: large vacuoles during vegetative growth (11); small vacuoles during vegetative growth (13); tubular vacuole morphology during vegetative growth (3)
